# TP63 (tumor protein p63)

Organism: Homo sapiens
Source: ChEA3 tissue library, muscle
Content: genes co-expressed with the factor in samples of this tissue

Co-expressed genes (300):
EYA4, KIAA1217, MYPN, SLC16A10, ADCY2, RORA, ABCA5, SOX6, DDI2, KIF1B, DAPK2, PDE7A, PCNT, EGF, CLTCL1, RBFOX1, BEST3, ATP1A2, USP13, PDE4DIP, TACC2, LIMCH1, PPM1L, TXLNB, PATJ,
MYOM2, PYGO1, USP6, SSH2, USP54, PLA2G4C, CMYA5, CH17-472G23.4, USP25, PDLIM3, SVIL, ZXDC, FHIP1A, MYF6, USO1, NEB, AFF1, AC013461.1, ECPAS, SPPL2A, SMYD4, PM20D2, RALGAPA2, SLC7A2, UBR3,
PRKAA2, COL4A3, CFAP61, SLC8A3, PPM1A, CEP68, GPHN, CLIP1, TBX15, NRAP, NEU3, SAR1B, STAG3, PALMD, CPEB3, MTMR10, TRDN, THRB, USP24, DENND2C, RYR1, MTUS1, PDE11A, ZBTB44, CLASP1,
PDE4D, SIX4, MYBPC1, RMND5A, N4BP2L1, RETREG1, AMPD1, KPNA4, CASTOR3P, KDM7A, HSPBAP1, SOS2, FHL1, CLCN4, FOXN3, ART3, SLC49A4, SYNE2, ZBTB16, PFKM, USF3, PCBD2, CACNA1S, MYOT, GCFC2,
MBNL1, HDAC4, GHR, ESR1, MAST2, ANKRD39, ATOSA, ANO5, HECTD1, NR3C2, RPS6KA3, B3GALNT2, PPP2R3A, FGGY, TDRD3, MLIP, FAM13C, FOXJ3, DTNA, LRRC2, LRRC30, DMD, F8, TUT4, EGLN1,
TBC1D8, RASGRP3, SFMBT1, MYO18B, RNF144B, REV1, PSME4, LMOD3, ARPP21, ASB8, WHAMM, KAT2B, CLASP2, SPTB, UBR2, OSBPL6, MAP2K6, ZYG11B, LMOD2, VWA8, CIPC, JPH1, KLHL41, FBXO34, FXR1,
LARP4B, SESN1, SMARCA2, TBC1D4, FAM184B, PADI2, C1orf21, DCAF6, AMOTL1, ZCCHC2, CXCR6, SNRPGP4, ZC3H6, UBN2, TMCC1, ZBTB43, BICRAL, PCM1, PPP1R3A, DYRK1A, FBXO42, FILIP1L, MAP4, KIAA0408, NR1D2,
RCOR3, GIMAP5, IL12RB2, CNOT4, FBXO32, PHF20, ASB11, MTMR3, PER2, AKAP6, ITGAD, KLHL31, SP4, LONRF3, HIVEP2, KPNA1, CECR2, GTF2IRD2B, ADRB2, CA3, ZFP3, HOMER2, INSR, KCNQ5, RAB21,
TMEM170B, STRN3, FBXW7, CSDE1, UBE2G1, FAF1, AMY2B, C10orf71, ATP8A1, RIF1, DNAJC16, PLCL2, SCN4A, FBXO40, PPFIBP2, STAT5B, VPS13D, UBE3A, LRRFIP2, CAP2, CLK4, SLCO5A1, RNF115, FSD1L, ZZEF1,
BOLL, EPHB1, KALRN, CUL4A, ABCC9, TATDN2P3, PER3, KLHL33, RORC, EXOC6, GIGYF2, NDUFS1, MYOM3, TMEM131L, ASB4, LONRF2, DEPTOR, BCL2, MAF, ZNF438, CNNM3, CEP350, FEM1A, EZH1, MAP4K1,
POLR3E, KLHL27, GREB1L, HLF, SRL, NUDT3, USP47, CRY2, CAND2, PCMTD1, SATB1, ENAM, OTUD7B, GS1-115G20.2, ABLIM2, ATG14, TTC21B, TRIM72, TTN, HERC1, GPATCH8, TNKS2, TMCC3, TTLL11, CACNA2D1,
PIAS2, MTERF4, TMEM38B, UNC13B, TAPT1, BKGD, ZNF33A, RAF1, IGSF11, KIAA0232, RC3H1, CASQ1, DPP8, PPP3CC, PRDM10, PTPN3, DCAF8, FAM185A, RFX7, KLHL8, MYOZ1, IP6K3, PRKCQ, KMT2C, PRKN
